Organism: Mus musculus
Source: Enrichr library KOMP2 Mouse Phenotypes 2022
Set type: genes associated with a phenotype
Resource: https://www.mousephenotype.org/

Genes (23):
Cant1 Capn12 Ccpg1 Cenpe Chaf1b Dennd6b Gins2 Il4i1 Mipol1 Ndufs1 Neto2 Oma1 Pax5 Pcdhgb2 Pcsk9 Plekhh1 Rabgap1 Rxfp2 Sgip1 Slc6a15 Vgll4 Vps13c Zc3h12a

Gene set: Increased Circulating Lipase Level (MP:0011886)
